Transcription factor: ESR2 (estrogen receptor 2)
Species: Homo sapiens
Database: ChEA3 tissue library, heart
Content: genes co-expressed with the factor in samples of this tissue

Co-expressed genes (300):
KCNB1, RP11-226E21.4, KIAA2012, CECR7, SSTR2, RDH16, SIGLEC8, ZNF552, CAPS2, IGFL4, NPAP1, KIF6, TULP4, MCPH1, RP11-646I6.3, TPH2, FAM47E, DYNAP, LRRC37B, RP11-308D16.2, ZNF462, HSD17B2, CDC14A, ZNF490, RP11-453N18.1,
INO80D, EFCAB3, DET1, GTF2IP7, PRDM2, RP11-252A24.2, KIF27, PFN1P2, SMIM31, CFL1P1, ZNF778, KAT6B, ZNF549, SLC13A4, RP11-153M7.3, PRR4, ALOX12P2, AKR1B15, FAM227A, ZNF154, GPATCH2L, EPC1, SULT1C5P, MTERF1, GTF2IP12,
CDKL5, CA5B, IYD, MTO1, HNRNPA1P14, BMS1P1, TTC34, BCLAF3, SUZ12P1, CCDC148, ZNF519, ZNF273, CTD-2026D20.3, CCND2, DLEU1, AP000769.1, CREB1, RP11-9J18.1, OPRM1, HLA-L, CATSPERB, ZNF774, CCDC150P1, STXBP4, DISC1,
APOL4, AP000350.6, SPATA17, SRGAP3, TACR2, RP11-568K15.1, SLC35F4, CHST12, SIAH1, HYCC2, POLR1HASP, GANC, FBXO25, ZNF529, FANCC, CFAP92, ZNF701, USP3, KRT18P31, NFATC3, GSTO2, ZNF442, TAC4, ACSF3, SMIM8,
LRRC37BP1, SCART1, ZNF19, ZRANB1, LMNTD1, CTD-2554C21.2, CHMP1B2P, ZNF571, DCP1A, ZNF793, RAD52, CTD-2666L21.2, NBPF1, GBP6, OPRD1, ALG10, NCMAP, RRN3P1, ARK2N, SLC71A3P, GOLGA2P11, LHX4, SNX18P3, ZNF546, LINC00680,
SMG1P1, SLC47A1, PKD2L2, AC156455.2, CHST6, CCDC171, ZBTB35, CTCFL, IL40, FAM153B, SUGT1, TCTN2, DPY19L2P2, TESPA1, RP3-449O17.1, C12orf60, SMAD1, RPSAP36, SPDYE5, CCDC30, RP11-1023L17.1, HELB, RFX4, CATSPER2, SHISAL2A,
BMS1P17, CYP4A11, ANKRD20A1, HMGN2P46, DUOX1, IFT38, SLC16A10, LINC01347, RPL23AP32, EIF4ENIF1, BTBD3, FCRL3, CARINH, UBE2Q2P2, TNFRSF13C, PARGP1, FAM186A, DTWD1, ZC3H12B, NOL10, DMAC2L, EDRF1, WWOX, PHB1P9, FAM221A,
RP11-668G10.2, TAOK1, ERVW-1, SYNJ2BP, ADAM20, NPIPB4, RPL18P10, PHB1P12, RBM4B, ZNF718, SPECC1L-ADORA2A, MPV17L, MEF2C, AKAP13, CYP46A1, RP5-1021I20.4, PDE6C, HTRA4, CD38, PCGF3, LRRC8B, DNAH3, EFCAB5, HLA-DPB2, ADCY10P1,
PEX1, RP1-274L7.4, LRRC37A15P, SPDYE6, INSL6, SHQ1, KLRD1, STX17, MCM9, USH2A, DNAI4, FAM135B, SETMAR, RP11-1277A3.2, MRPS31P5, ARMCX4, PARG, NUGGC, XKR5, SLC16A12, ZNF44, CERS6, ANKEF1, RP11-15H20.8, BACH2,
HNRNPA1P54, GOLGA8R, ZNF674, EEF1DP3, SCIMP, PDPR, SDHAP1, RP11-507M3.1, WDR89, AC007875.2, CCT6A3P, BRI3BP, RCL1, RP11-345P4.6, ZNF788P, MRLN, KCNJ13, UHRF2P1, ABCC6, CCDC200, SLC68A1, ZNF717, ZNF141, ITPRID1, NPM1P8,
FOXN3, HYDIN, TPTEP1, CLUHP3, RP11-153I24.5, RP11-18B3.2, SLC24A4, ZNF543, XX-CR54.1, CC2D2B, ANKRD20A3P, RP11-504P24.3, ZFAT, HNRNPA1P76, CFAP107, AP000347.2, PROX2, AC006116.20, PDPK1, LRRC37A9P, TEX35, DFFB, AL023806.1, ZNF518A, PUS7L,
ZKSCAN2, PLEKHS1, TLN2, PRKG1, AC007040.11, TPRG1, CSPG4P11, CHL1, SMG1P6, TPTE2P2, STON1-GTF2A1L, CEP152, RP11-381O7.3, TRAF3IP3, NCBP3, TANGO6, ATOSA, VDAC1P8, BPIFB1, SLC25A53, DYRK2, FAR2, CHRNA5, RP1-283E3.4, CFAP44
